microRNA set: ZNF532
Species: Homo sapiens
Database: miEAA, miRTarBase mature

microRNAs (27):
- hsa-miR-106a-3p
- hsa-miR-106a-5p
- hsa-miR-106b-5p
- hsa-miR-17-5p
- hsa-miR-20a-5p
- hsa-miR-20b-5p
- hsa-miR-21-5p
- hsa-miR-302a-3p
- hsa-miR-302b-3p
- hsa-miR-302c-3p
- hsa-miR-302d-3p
- hsa-miR-302e
- hsa-miR-372-3p
- hsa-miR-373-3p
- hsa-miR-3937
- hsa-miR-4672
- hsa-miR-494-3p
- hsa-miR-519d-3p
- hsa-miR-520a-3p
- hsa-miR-520b-3p
- hsa-miR-520c-3p
- hsa-miR-520d-3p
- hsa-miR-520e-3p
- hsa-miR-526b-3p
- hsa-miR-5580-3p
- hsa-miR-6768-5p
- hsa-miR-93-5p
